Organism: Homo sapiens
Source: Harmonizome dataset NURSA Protein-Protein Interactions
Set type: interacting protein
Association: protein-protein associations by co-occurrence of proteins in complexes recovered using IP-MS
Measurement: protein complex by immuno-precipitation followed by mass spectrometry

Genes (6):
H2BC3, ST13, CAST, PPIL3, TUBB2B, SAR1B

Gene set: DDX19B
DEAD (Asp-Glu-Ala-Asp) box polypeptide 19B. DEAD box proteins, characterized by the conserved motif Asp-Glu-Ala-Asp (DEAD), are putative RNA helicases. They are implicated in a number of cellular processes involving alteration of RNA secondary structure such as translation initiation, nuclear and mitochondrial splicing, and ribosome and spliceosome assembly. Based on their distribution patterns, some members of this family are believed to be involved in embryogenesis, spermatogenesis, and cellular growth and division. This gene encodes a DEAD box protein, which exhibits RNA-dependent ATPase and ATP-dependent RNA-unwinding activities. This protein is recruited to the cytoplasmic fibrils of the nuclear pore complex, where it participates in the export of mRNA from the nucleus. Multiple alternatively spliced transcript variants encoding different isoforms have been found for this gene. [provided by RefSeq, Jul 2008] (NCBI Entrez Gene Database, 11269)
Link: http://www.ncbi.nlm.nih.gov/gene/11269
